ZNF496 (zinc finger protein 496)
Homo sapiens, ChEA3 tissue library, endocrine glands

Content: genes co-expressed with the factor in samples of this tissue

Co-expressed genes (300):
P2RY6, RP11-438J1.1, RNASEH1, GSPT1, MROH8, WNK1, HMGN2P7, RP11-142L4.3, AC023491.2, SOCS5P4, RP5-972B16.2, FGF4, CTD-2576F9.1, RP11-748H22.1, RP11-577N1.2, WNT7A, RPL10AP1, EIF2AK4, AC138744.2, FTH1P2, FPGT, CES3, AC063976.7, SURF2, AC068137.13,
DBF4B, DPY19L1P1, SLC5A10, TDP2, RP1-278E11.3, HBZ, TDRD3, EXOSC8, PNKD, R3HDM4, ZNF846, RP11-444E17.6, ARPIN, RDH5, STK17A, TFPT, RP11-557J10.3, RP11-220D10.1, ERCC1, PA2G4P2, TAFA5, ARL6IP6, PRLHR, ARHGAP4, NSD3,
PMCHL2, RPL23AP63, RAB26, PDZK1IP1, CYP3A4, AC145141.1, RNH1, SLC47A2, DELEC1, FRG2, EFCAB3, RP11-134K1.2, ADIPOR1, EPM2A, FBLN7, SNX29P2, RSPH10B, RSPH10B2, ELP6, SMOX, DBF4, CDPF1, NINJ2, TAL1, ASB9,
NHEJ1, CTDSP1, CTD-2179L22.1, ZNF470, GOT1, EIF2D, FLJ42102, RP11-69H7.2, MTND6P22, NCAM1, CDC34, B4GALT3, TMEM205, AP000936.1, AC107983.4, LDLRAP1, MKRN1, SETD2, TPTE2P2, TTC9C, CATSPERH, SLC25A43, POM121L7P, MTSS2, RPS6KA4,
TMSB15B, KRTAP9-6, ORC2, PRR5, RP5-827C21.1, FYB2, NME1, SLC13A4, SPINK1, OGN, RPS26P11, RAB40C, RPL10P1, SOCS5, ZNF227, BTBD8, SLC35E4, TENT5C, RP11-25I15.1, STX12, BOD1L1, KIF5C, FGF13, EXD3, MEI1,
RPS19BP1, GUSBP3, IGFL4, RPL10P15, LY9, MFSD11, RNF20, MYCBP, NIPAL3, TESMIN, FTH1P1, AIRIM, STAG3L3, PTK7, RPS20P22, TMEM236, RP11-74M13.4, NACA, RP11-214O14.1, MRPL54, CHTF8, GAPDHP58, ASAP2, UBBP1, NIPSNAP2,
TTF1, SAV1, ALAS2, FAM111A, UVSSA, RP11-673C5.1, HOGA1, NR1H4, SAMTOR, ZNF669, WDR27, MACROH2A2, CABYR, ABCB10, RPL23P11, RASSF9, TSPAN31, DEK, MROH7-TTC4, RPS15P5, HEXIM1, RTRAF, MYCBPAP, MDS2, RPL7AP30,
MRPS27, ZNF585A, NEO1, BBS5, RP11-644F5.10, C2CD4A, RP11-124L9.1, MAGEB10, ZNF233, UTP4, CFAP70, ABI1, KIAA1191, NAV1, LMNB2, ADCY10P1, FIS1, MYO5C, NFXL1, POTEKP, RPS26P3, HBD, PTPRJ, OR7D2, C9orf78,
RP11-586D19.1, ZNF99, TNK2, ZNF543, ZNF621, TKT, KAT14, PA2G4, PRICKLE1, COQ5, C11orf68, FAM186A, CRIPAK, RGL2, ADPRS, PXK, SELENBP1, EDARADD, SLC25A24, ANKS6, NBN, CEACAM8, ZZZ3, NIN, RPL6P27,
AHNAK, POLR1B, VPS53, ZFPL1, XAF1, HPCAL1, RRM1, CTD-2245F17.3, CDKN2D, HDGF, CDC37L1, YIPF2, XXBAC-BCX105G6.12, NSD1, PCDHB2, GTF2IP11, ITPR3, MYLK3, ETF1P2, CHST9, TNFRSF10A, CA2, AP4E1, ZFP82, AC144530.1,
USP20, EEF1A1P16, RP1-179N16.3, SMAD3, HSPB9, MED17, MRPS14, STK33, FMNL3, RNF215, TMEM181, RP11-697N18.1, FOXF2, EGFL8, POLH, ADAM28, RPL7AP8, HSP90AB7P, CDC73, ADAM10, PNMA2, MATR3, ENSA, HP1BP3, OLA1P3,
EEF1A1P6, RNASE10, CACYBPP1, DYNLRB1, TARBP1, NAPA, RBM43, ARHGAP42P4, RPS4XP22, CNPPD1, SETDB2, CDCA7L, RALGDS, CEP170, RHPN2, IQCE, FTH1P12, RPS6, CTB-167G5.6, SLC12A8, CSMD3, POLL, XPOT, SLC12A9, AB019441.29
